Organism: Schizosaccharomyces pombe
Source: Gene Ontology annotations
Aspect: biological process
Evidence codes: IBA biological aspect of ancestor

Genes annotated directly (1):
- rrg9 (protein Rrg9): involved in, IBA

Further genes annotated to more specific terms (9):
gep3 mam33 mrm1 mrm2 mtg1 mtg2 SPOM_SPBC15D4.11C trm401 trm402

GO term: mitochondrial ribosome assembly
The aggregation, arrangement and bonding together of the mitochondrial ribosome and of its subunits.
Identifier: GO:0061668
Parent terms: is a ribosome assembly
Child terms with annotated genes: mitochondrial small ribosomal subunit assembly (1); mitochondrial large ribosomal subunit assembly (9)
